Organism: Canis lupus familiaris
Source: Gene Ontology annotations
Aspect: biological process
Evidence codes: IEA electronic annotation

Genes annotated directly (1):
- WT1 (WT1 transcription factor): involved in, IEA

GO term: visceral serous pericardium development
The progression of the visceral serous pericardium from its formation to the mature structure. The visceral serous pericardium is the inner layer of the pericardium.
Identifier: GO:0061032
Synonyms: epicardium development
Parent terms: is a animal gross anatomical part developmental process; part of pericardium development
